Relations of Homo sapiens CKMT2 in curated interaction databases, through Pathway Commons

CKMT2 interacts with ABHD6 (IntAct/BioGRID) [PMID 21988832]; AGRN (BioGRID) [PMID 29872149]; AKR1D1 (BioGRID) [PMID 33961781]; ALDOA (BioGRID) [PMID 26344197]; ALDOC (BioGRID) [PMID 26344197]; AP5M1 (BioGRID) [PMID 33961781]; ASB9 (BioGRID) [PMID 33961781]; CAPZB (BioGRID) [PMID 35271311]; CETN3 (IntAct/BioGRID) [PMID 32296183]; CKM (IntAct/BioGRID) [PMID 28514442, 33961781]; CKMT1A (IntAct/BioGRID) [PMID 28514442, 33961781]; CKMT1B (IntAct/BioGRID) [PMID 28514442, 33961781]; CLTA (BioGRID) [PMID 35271311]; CLUAP1 (BioGRID) [PMID 29615496]; COA7 (BioGRID) [PMID 33961781]; CTCF (BioGRID) [PMID 35271311]; DNAJC2 (BioGRID) [PMID 35271311]; DRG1 (BioGRID) [PMID 35271311]; ELN (IntAct/BioGRID) [PMID 21988832]; FER1L6 (IntAct/BioGRID) [PMID 30021884]; G3BP1 (BioGRID) [PMID 35271311]; G3BP2 (BioGRID) [PMID 35271311]; H2AX (BioGRID) [PMID 33961781]; HSCB (IntAct/BioGRID) [PMID 28380382]; HSPE1 (BioGRID) [PMID 26344197].
CKMT2 interacts with IKZF5 (BioGRID) [PMID 33961781]; INSIG1 (BioGRID) [PMID 32322062]; KLHL42 (IntAct/BioGRID) [PMID 32296183]; LACTB (BioGRID) [PMID 33961781]; LATS1 (BioGRID) [PMID 33961781]; LRIF1 (BioGRID/HPRD) [PMID 16169070]; MAP1B (BioGRID) [PMID 35777956]; METAP2 (BioGRID) [PMID 35271311]; NME2P1 (IntAct/BioGRID) [PMID 28514442, 33961781]; NRF1 (IntAct/BioGRID) [PMID 32296183]; OLFML3 (IntAct/BioGRID/HPRD) [PMID 16169070]; P4HA3 (IntAct/BioGRID) [PMID 32296183]; PSMD4 (BioGRID) [PMID 12601813]; PSPC1 (BioGRID) [PMID 35271311]; RACK1 (BioGRID) [PMID 35271311]; RBM42 (BioGRID) [PMID 35271311]; RBM8A (BioGRID) [PMID 35271311]; RIF1 (IntAct) [PMID 16169070]; RPL5 (BioGRID) [PMID 35271311]; RPS16 (BioGRID) [PMID 35271311]; SRP19 (BioGRID) [PMID 35271311]; SRP68 (BioGRID) [PMID 35271311]; SRP72 (BioGRID) [PMID 35271311]; TMED9 (IntAct/BioGRID) [PMID 21988832]; TOP2A (BioGRID) [PMID 35271311].
CKMT2 interacts with TSPAN33 (BioGRID) [PMID 33961781]; UNC119 (IntAct/BioGRID/HPRD) [PMID 16169070].